Organism: Mus musculus
Source: miEAA, miRBase Seed family mature

microRNAs (1):
- mmu-miR-1194

microRNA set: AAUGAGU
